# metalloendopeptidase activity

Organism: Bos taurus
Source: Gene Ontology annotations
Aspect: molecular function
Evidence codes: IBA biological aspect of ancestor; IDA direct assay; IEA electronic annotation; ISS sequence or structural similarity

Catalysis of the hydrolysis of internal, alpha-peptide bonds in a polypeptide chain by a mechanism in which water acts as a nucleophile, one or two metal ions hold the water molecule in place, and charged amino acid side chains are ligands for the metal ions.

Genes annotated directly (7):
- ACE (angiotensin I converting enzyme): enables, ISS; IEA
- ADAM10 (ADAM metallopeptidase domain 10): enables, IDA (has input APP; part of amyloid precursor protein catabolic process) PMID:10097139; IEA; ISS; IBA
- ECE1 (endothelin converting enzyme 1): enables, IDA PMID:8062389; IEA; IBA
- ECE2 (endothelin converting enzyme 2): enables, IDA PMID:7797512; IEA; ISS; IBA
- PAPPA2 (pappalysin 2): enables, IBA
- PITRM1 (pitrilysin metallopeptidase 1): enables, IBA; IEA
- TRABD2B (TraB domain containing 2B): enables, IBA; IEA

Genes annotated directly: enables, IEA; IBA (60):
- TLL1 (tolloid like 1)
- G5E6C5
- MMEL1 (membrane metalloendopeptidase like 1)
- MMP16 (matrix metallopeptidase 16)
- ADAMTS15 (ADAM metallopeptidase with thrombospondin type 1 motif 15)
- ADAMTS20 (ADAM metallopeptidase with thrombospondin type 1 motif 20)
- LOC112441463 (interstitial collagenase)
- ADAMTS10 (ADAM metallopeptidase with thrombospondin type 1 motif 10)
- ADAMTS9 (ADAM metallopeptidase with thrombospondin type 1 motif 9)
- ADAMTS16 (ADAM metallopeptidase with thrombospondin type 1 motif 16)
- MMP24 (matrix metallopeptidase 24)
- A0A3Q1LPJ9
- THOP1 (thimet oligopeptidase 1)
- ADAM28 (ADAM metallopeptidase domain 28)
- MMP20 (matrix metallopeptidase 20)
- MMP23 (matrix metallopeptidase 23)
- ADAMTS12 (ADAM metallopeptidase with thrombospondin type 1 motif 12)
- ADAM33 (ADAM metallopeptidase domain 33)
- NRDC (nardilysin convertase)
- MEP1B (meprin A subunit beta)
- ADAM15 (ADAM metallopeptidase domain 15)
- MMP7 (matrix metallopeptidase 7)
- ADAMTS19 (ADAM metallopeptidase with thrombospondin type 1 motif 19)
- ZMPSTE24 (zinc metallopeptidase STE24)
- MMP12 (matrix metallopeptidase 12)
- ADAMTS3 (ADAM metallopeptidase with thrombospondin type 1 motif 3)
- ADAMTS14 (ADAM metallopeptidase with thrombospondin type 1 motif 14)
- MMP15 (matrix metallopeptidase 15)
- BMP1 (bone morphogenetic protein 1)
- A0A3Q1LHS9
- MBTPS2 (membrane bound transcription factor peptidase, site 2)
- ADAMTS6 (ADAM metallopeptidase with thrombospondin type 1 motif 6)
- MMP1 (matrix metallopeptidase 1)
- ADAM3A
- ADAMTS4 (ADAM metallopeptidase with thrombospondin type 1 motif 4)
- KEL (Kell metallo-endopeptidase)
- MMP25 (matrix metallopeptidase 25)
- LOC100847151
- NLN (neurolysin)
- ADAM19 (ADAM metallopeptidase domain 19)
- MMP3 (matrix metallopeptidase 3)
- MEP1A (meprin A subunit alpha)
- ADAM18 (ADAM metallopeptidase domain 18)
- MMP27 (matrix metallopeptidase 27)
- RCE1 (Ras converting CAAX endopeptidase 1)
- TLL2 (tolloid like 2)
- ADAMTS8 (ADAM metallopeptidase with thrombospondin type 1 motif 8)
- ADAM7 (ADAM metallopeptidase domain 7)
- LOC112442048
- LOC112442047
- ADAM2 (ADAM metallopeptidase domain 2)
- ADAMTS18 (ADAM metallopeptidase with thrombospondin type 1 motif 18)
- G5E622
- LOC112445787 (disintegrin and metalloproteinase domain-containing protein 1a-like)
- PHEX (phosphate regulating endopeptidase X-linked)
- LOC101910148 (disintegrin and metalloproteinase domain-containing protein 1a)
- LOC112447767 (disintegrin and metalloproteinase domain-containing protein 20-like)
- ADAMTS2 (ADAM metallopeptidase with thrombospondin type 1 motif 2)
- MMP17 (matrix metallopeptidase 17)
- MMP8 (matrix metallopeptidase 8)

Genes annotated directly: enables, IEA (32):
- LMLN (leishmanolysin like peptidase)
- ADAM11 (ADAM metallopeptidase domain 11)
- MMP28 (matrix metallopeptidase 28)
- ADAM21 (ADAM metallopeptidase domain 21)
- ADAM9 (ADAM metallopeptidase domain 9)
- ADAM32 (ADAM metallopeptidase domain 32)
- ADAMTS1 (ADAM metallopeptidase with thrombospondin type 1 motif 1)
- ADAMTS13 (ADAM metallopeptidase with thrombospondin type 1 motif 13)
- A0A3Q1M7H9
- ADAMTS17 (ADAM metallopeptidase with thrombospondin type 1 motif 17)
- ADAM17 (ADAM metallopeptidase domain 17)
- ADAM1C (ADAM metallopeptidase domain 1C)
- PMPCA (peptidase, mitochondrial processing subunit alpha)
- SPG7 (SPG7 matrix AAA peptidase subunit, paraplegin)
- YBEY (ybeY metalloendoribonuclease)
- UQCRC2 (ubiquinol-cytochrome c reductase core protein 2)
- MIPEP (mitochondrial intermediate peptidase)
- MMP11 (matrix metallopeptidase 11)
- ADAM12 (ADAM metallopeptidase domain 12)
- AFG3L1 (AFG3 like matrix AAA peptidase subunit 1)
- MMP19 (matrix metallopeptidase 19)
- ADAM8 (ADAM metallopeptidase domain 8)
- ADAM22 (ADAM metallopeptidase domain 22)
- ATP23 (ATP23 metallopeptidase and ATP synthase assembly factor homolog)
- A0A3Q1MCJ8
- A0AAA9TWN4
- ASTL (astacin like metalloendopeptidase)
- ADAM23 (ADAM metallopeptidase domain 23)
- YME1L1 (YME1 like 1 ATPase)
- ADAMTS7 (ADAM metallopeptidase with thrombospondin type 1 motif 7)
- ADAM20 (ADAM metallopeptidase domain 20)
- ECEL1 (endothelin converting enzyme like 1)

Genes annotated directly: enables, IEA; ISS; IBA (6):
- SPRTN (SprT-like N-terminal domain)
- IDE (insulin degrading enzyme)
- AFG3L2 (AFG3 like matrix AAA peptidase subunit 2)
- MMP9 (matrix metallopeptidase 9)
- MME (membrane metalloendopeptidase)
- OMA1 (OMA1 zinc metallopeptidase)

Genes annotated directly: enables, IEA; IBA; ISS (5):
- PMPCB (peptidase, mitochondrial processing subunit beta)
- ADAMTS5 (ADAM metallopeptidase with thrombospondin type 1 motif 5)
- MMP13 (matrix metallopeptidase 13)
- MMP2 (matrix metallopeptidase 2)
- MMP14 (matrix metallopeptidase 14)

Shown not to apply (1):
- ADAMTSL2 (ADAMTS like 2): enables, IBA

Identifier: GO:0004222
Parent terms: is a endopeptidase activity; is a metallopeptidase activity
